Organism: Bos taurus
Source: Gene Ontology annotations
Aspect: biological process
Evidence codes: ISS sequence or structural similarity

Genes annotated directly (1):
- AMH (anti-Mullerian hormone): involved in, ISS

GO term: Leydig cell differentiation
The process in which a relatively unspecialized cell acquires specialized structural and/or functional features of a Leydig cell. A Leydig cell is a testosterone-secreting cell in the interstitial area, between the seminiferous tubules, in the testis.
Identifier: GO:0033327
Parent terms: is a developmental process involved in reproduction; is a cell differentiation; part of male gonad development
